Organism: Homo sapiens
Source: Harmonizome dataset DisGeNET Gene-Disease Associations
Set type: disease
Association: gene-disease associations curated from genetic association studies
Measurement: genetic association by data aggregation from genome-wide association and other genetic association studies

Genes (7):
BCL2, EGFR, ERG, OR51E2, SMAD2, SPP1, TSPAN13

Set: Low Grade Prostatic Intraepithelial Neoplasia
Link: https://www.disgenet.org/browser/0/1/0/C1168328
